Organism: Rattus norvegicus
Source: miEAA, GO Annotations indirect mature

microRNAs (2):
rno-miR-27a-3p rno-miR-27b-3p

microRNA set: positive regulation of translational initiation by iron (GO:0045994)
